Gene set: NCIH2066_LUNG
Species: Homo sapiens
Database: Harmonizome dataset CCLE Cell Line Proteomics
Description: Small Cell Lung Cancer cell line (Cancer Cell Line Encyclopedia)
Link: https://depmap.org/portal/cell_line/NCIH2066_LUNG
Set type: cell line
Association: gene-cell line associations by differential expression of genes across cell lines
Measurement: protein expression by mass spectrometry

Genes (300):
LOXL2 TOMM22 CTSZ RNF123 UBXN2A SELENOS ZMIZ1 MTMR6 ACP5 SPRY4 STAMBPL1 PSMB8 TRADD SMIM7 PARP4 GCSH YEATS4 MUL1 ZNF654 RGS19 GID8 RAD9A KIN ETHE1 ATP13A2
SLC2A3 MBOAT2 MRPL28 OPTN EPB41L1 CASP8AP2 NECTIN4 NACA4P SNX9 AIF1L APOO UBE2L6 BRI3BP BET1L CMTM7 MID1 ATG2A OSBP TSPAN8 PROM2 FAM234A SRP54 PIGH PAPSS2 IGF2BP3
MYBBP1A ZDHHC13 PPFIBP1 GTF2B G6PC3 SYK RNF6 EIF4H TLE1 ITGB6 NUS1P3 GOLGA7B YBX1 STK3 NECTIN3 DTX3L IQGAP1 MGAT4B MFSD11 TGIF1 RALY OGDH RPP40 ARF6 PPP2R3A
HADHA NUMA1 MRPS24 DOCK7 OSBPL2 SLC1A3 ITPRID2 ATP6V1A MRPL13 SNX29 B3GNT2 UQCRQ THEM4 DNM1L NBN TMEM87A TFG NHEJ1 BGN LANCL2 ARL14EP ARFRP1 TMED1 MEX3A C22orf39
HLA-C ZNF446 APH1A LY6D RFC3 DLD DTWD2 RHOF RAB5A FIP1L1 UBA3 ZNF335 PRR14 JADE2 SPHK2 RBM6 MYO9B S100A14 COMMD3 AMIGO2 SRCAP SMU1 ENTPD4 SEMA4C PYCR1
NR2F2 SARDH CA12 SRGAP3 PRPF31 SUDS3 RAB11FIP5 ZNF777 SPINT1 MCM3 SNCB RAB33B RB1 RHPN2 PRELID3B RBM12B STMN2 TTYH3 KRT84 TNRC6C PRPF18 MX1 YWHAH GTF3C1 TRAPPC4
LACTB PPP4C REXO2 WDR47 SMAD3 TBK1 ITPKC TRIM29 PEX3 ZNF277 LRRC1 POGLUT1 SEC61B MUC1 TRIM28 NFKB1 PCBP2 RHOA RCN2 CENATAC TEAD4 CARD19 GDPGP1 TRAM1 TUBA3C
ECH1 MISP RO60 HNMT SLC6A9 FOSL1 NUP188 DKC1 ALKBH3 FGFR1OP2 EIF3G ZNF639 CHORDC1 MAN2B1 GPX4 SHMT2 EP400 FAM204A TAOK3 TEFM RBM17 GTF2H5 LRRC41 NUCB1 STAT6
TTN PPP1R12A TTC1 TCAF2 RRAGC FASTKD1 MRNIP CETN3 RECQL5 PMPCA DDRGK1 SIDT2 XRCC1 SLC5A6 MLXIP ASH2L GLUL MAGEA2 CYB5R3 BCKDHA VMA22 SMG6 RAPH1 RPL36AL PRCC
CASP3 CRACDL GNL2 GSPT2 TUBA1C TRANK1 SCD EPHA2 SUCLA2 SLC35E1 DUSP3 ANKIB1 CSF1 HACL1 ANXA9 SLC25A11 YDJC SRPK2 LSM14A CEBPD CAVIN2 AACS ENTPD5 CEP63 CFI
SFSWAP STC2 SHROOM3 BICDL2 SRSF4 CEP78 C2CD2 EIF2S3 NAPG SETD1A SLC16A7 LRCH2 UBXN4 DIAPH2 ITPKA TPM4 FADS3 ARPIN SCN11A PGGT1B CTNNA2 BCCIP SSBP1 WWTR1 SLC25A21
LIN7C INF2 FAT3 DDX27 TJP1 PKN1 PI4KA CNGB1 MED10 NCOA6 PRKD2 HNRNPU TICAM2 CHST14 CAPZA1 THOC2 ARL2 AP4B1 CNNM4 PCDHGC4 RTL8C VPS16 TMEM102 MUS81 ADGRF1
